# contractile fiber

Organism: Mus musculus
Source: miEAA, miRPathDB GO Cellular component mature

microRNAs (1):
mmu-miR-2861
